ZNF786 (zinc finger protein 786)
Homo sapiens, ChEA3, GTEx co-expression library

Content: the 300 genes whose expression follows the factor's most closely across GTEx samples

Co-expressed genes (300):
ZSCAN22 ZNF324 NVL VPS33B KLHL18 RTL10 CHD8 PMS2 ALKBH4 ZNF416 KDM4A RBBP5 ZBTB45 ZFP64 DLK2 GPATCH1 ZNF282 GPN2 CTCF ZNF398 TFAP4 PRPF19 KDM2B ASB6 ZNF250
CYB561D1 MTMR1 RPS6KA4 TCHP INKA1 RPUSD1 CCDC137 PLCH2 BLOC1S3 PSMG3 RPS6KB2 MARK2 TET3 ADCK2 STARD5 VMA12 RIN1 UBTF TRIM62 TSLIG3C ZNF341 HDAC3 TMEM154 B3GNT4 EXPH5
AFG2B ATG16L1 GNB1L ZNF317 TP73 ELOVL4 ZNF296 RAB35 RASGRP1 SERPINB6 HR JMJD7 LINS1 AARS2 PTK2B N4BP1 PRR12 ZNF696 MAML3 LRSAM1 E4F1 ZBTB7A SH3BP5L PUSL1 PNPLA1
RALBP1 GFOD2 BCL11A CEP112 PRCC DNAJC9 ZNF284 ZNF324B AFTPH ABT1 ZNF74 FKBPL VPS26B KCNK7 RAB40C TTC9C FBXO28 BICD2 AASDH PRR14L EFNA4 TINCR PLEKHG5 WDR83 LEO1
MREG FBXO27 PHAF1 ZBTB24 FAM110A ARF5 CDC42BPG LYSMD4 ZNF14 ZNF425 PYDC1 HNRNPUL2 DEGS2 KLC3 INTS5 FOXN1 CENPP ARMC7 ZNF526 OSBPL2 SLC35E2A POP7 AATBC PRR3 CCDC22
ZNF490 SRD5A1 ZBTB22 PDE8A ASPHD2 EXO5 IPPK NOSTRIN BCL11B CDCA4 ZNF180 ANKRD35 SACK1C IL20RB C1orf35 PARG ZNF530 TFAP2A ZNF142 SLC61A1 TM9SF4 ZSCAN25 ASCL2 TREX1 RARG
BICRAL ZNF777 DSC3 DGCR2 RAPGEFL1 PLA2G4B PIH1D1 SHE TIGD5 PALB2 RCE1 SPTSSB ALG6 ZNF48 GMEB1 ADAT3 TRIM11 TNFRSF18 PARD6G EFNA3 EXOSC2 ZSWIM3 CD1A ZNF750 NKPD1
PKP1 CAPNS2 EDDM13 ZNF623 LINC00640 ZNF785 EPHB6 SCYL3 RNF111 GATA3 KDM4C ADGRF4 TMEM250 HPS6 GJB3 TP63 ZBTB7B LTO1 MED17 VAV3 RDH12 BNIPL ULK3 ACP7 ORC5
SDR9C7 THEM5 ACAD9 NEK3 ZNF430 SLC39A2 DSG1 FBXL18 GJB5 PPFIA3 NR2C2AP GTF3C4 ZBTB33 ACER1 SART3 LGALS7 YDJC ZNF408 SPOUT1 RNF227 WNT4 IL36R LINC01550 TFAP2C XCR1
DGUOK-AS1 SERPINB5 STX6 POU2F3 CYP4F22 EPHX3 NCOA6 CTNNBIP1 TUFT1 ZNF749 HERC3 LIPM NXPH4 ALDH3B2 HINFP SDR42E1 TLCD3A KRT80 TMEM79 ABCA12 CCDC120 AHNAK2 DEGS1 EPHB3 PERP
HOXC13-AS BPIFC FBXW7 SLC46A2 SAMD10 KLK7 CARD14 DMKN CCNF GPR87 ZNF273 COL17A1 DCLRE1C AXIN1 MED6 SRGAP2B TUBA4A AMBRA1 TAS2R4 XXYLT1 TMEM254 ADGRF2P KRT1 SRGAP2C RNF113A
SYTL1 TATDN2 DNASE1L2 POF1B LGALSL COX10-DT TMEM45A KRTDAP RAB38 PWWP2A AADACL2 PGLYRP3 HS3ST6 SUFU SACK1G LY6G6C TMEM203 WFDC5 CLEC2A TMPRSS13 LRRC45 PIGC TOP6BL TRIM29 DSC1
